Premature oligodendrocyte, Embryo
Mus musculus, CellMarker 2.0

Papers: The single-cell transcriptional landscape of mammalian organogenesis. Nature 2019 (PMID 30787437)
Tissue: Embryo
Condition: normal

Marker genes (5):
- Cdon (cell adhesion associated, oncogene regulated): experiment (PMID 30787437)
- Emx1 (empty spiracles homeobox 1): experiment (PMID 30787437)
- Fut9 (fucosyltransferase 9): experiment (PMID 30787437)
- Id4 (inhibitor of DNA binding 4): experiment (PMID 30787437)
- Pcdh19 (protocadherin 19): experiment (PMID 30787437)
